Combined Cerebellar and Peripheral Ataxia with Hearing Loss and Diabetes Mellitus
Homo sapiens, Rat Genome Database disease ontology annotations

Identifier: DOID:9000609
Synonyms: ACPHD; DNAJC3-RELATED CONDITION; JUVENILE-ONSET DIABETES MELLITUS-CENTRAL AND PERIPHERAL NEURODEGENERATION SYNDROME
Parent terms: is a cerebellar ataxia; is a Hearing Loss; is a diabetes mellitus
Evidence codes: IAGP association of genotype and phenotype

Genes annotated directly (1):
- DNAJC3 (DnaJ heat shock protein family (Hsp40) member C3): IAGP from ClinVar; IAGP from OMIM; IAGP from ClinVar PMID:25741868; 1 more
